# BL5138 (GSK3B)

Organism: Homo sapiens
Source: Harmonizome dataset NURSA Protein Complexes
Set type: protein complex
Association: protein-protein complex associations by identification of protein in complex recovered using IP-MS
Measurement: protein complex by immuno-precipitation followed by mass spectrometry

Genes (102):
HSPA2, EEF1G, NPM1, HNRNPM, PAX7, PRPF19, IARS1, POLDIP3, RUVBL2, VIM, DNAJA1, GSK3B, PRDX1, LMNA, CLTC, TUBB2A, APC2, FLNA, TUBB, RBBP4, FUBP1, CYFIP1, ENO1, CYP2S1, HSPA6,
HSPA1A, RAI14, TUBB3, NHS, KHSRP, MAP4, SF3A3, NCKAP1, EPRS1, EEF1A1, ACTG1, HNRNPU, TUBB4B, CUL2, TOP2A, EIF4A1, GOLGA4, PDHX, PCBP1, CAD, TUBA3E, TBC1D10C, PTBP3, UBA52, PCBP2,
MAPRE1, AXIN1, RPLP0, CTNNA1, JUP, TUBB6, MELTF, RIF1, HSP90AA1, NUMA1, C4B, TUBA1C, EEF1A2, PCMT1, SHROOM3, PFKP, AHNAK, ACTG2, RAB11FIP5, ACTL6A, HSPB1, GBF1, WASF2, ACTB, HSPA1B,
DLAT, DDX5, FHL3, DCD, EIF4A3, GTF2I, RUVBL1, EXT2, HSPA5, HNRNPK, SF3A1, APC, CPSF7, TPR, GSK3A, HRG, ABI1, MATR3, SFPQ, NUDT21, DARS1, CCT4, ANP32D, GALNT5, HSPA8,
NONO, HSP90AB1
